# abnormal pericardium morphology

Organism: Mus musculus
Source: Mouse Genome Informatics, Mammalian Phenotype annotations of single-gene genotypes

any structural anomaly of the fibroserous membrane covering the heart and beginning of the great vessels

Genes whose perturbation gives this phenotype (37):
- Cep83 (centrosomal protein 83): Cep83<tm1.1(KOMP)Vlcg>/Cep83<tm1.1(KOMP)Vlcg>
- Gli3 (GLI-Kruppel family member GLI3): Gli3<Xt>/Gli3<Xt> PMID:6049666
- Zmym2 (zinc finger, MYM-type 2): Zmym2<em1(IMPC)Bay>/Zmym2<em1(IMPC)Bay>
- Fitm2 (fat storage-inducing transmembrane protein 2): Fitm2<tm1.1(KOMP)Vlcg>/Fitm2<tm1.1(KOMP)Vlcg>
- Ctbp2 (C-terminal binding protein 2): Ctbp2<em1(IMPC)Bay>/Ctbp2<em1(IMPC)Bay>
- Uqcc3 (ubiquinol-cytochrome c reductase complex assembly factor 3): Uqcc3<em1(IMPC)Bay>/Uqcc3<em1(IMPC)Bay>
- Ift54 (intraflagellar transport 54): Traf3ip1<em1(IMPC)Bay>/Traf3ip1<em1(IMPC)Bay>
- Tek (TEK receptor tyrosine kinase): Tek<tm1b(EUCOMM)Hmgu>/Tek<tm1b(EUCOMM)Hmgu>
- Krit1 (KRIT1, ankyrin repeat containing): Krit1<tm1.1(KOMP)Vlcg>/Krit1<tm1.1(KOMP)Vlcg>
- Ptpn12 (protein tyrosine phosphatase, non-receptor type 12): Ptpn12<tm1b(NCOM)Mfgc>/Ptpn12<tm1b(NCOM)Mfgc>
- Plod3 (procollagen-lysine, 2-oxoglutarate 5-dioxygenase 3): Plod3<tm1.1(KOMP)Wtsi>/Plod3<tm1.1(KOMP)Wtsi>
- Pkdcc (protein kinase domain containing, cytoplasmic): Pkdcc<em1(IMPC)Mbp>/Pkdcc<em1(IMPC)Mbp>
- Hspg2 (perlecan (heparan sulfate proteoglycan 2)): Hspg2<tm1Ref>/Hspg2<tm1Ref> PMID:10579729
- Asb2 (ankyrin repeat and SOCS box-containing 2): Asb2<tm2b(KOMP)Wtsi>/Asb2<tm2b(KOMP)Wtsi>
- Ube2f (ubiquitin-conjugating enzyme E2F (putative)): Ube2f<em1(IMPC)Mbp>/Ube2f<em1(IMPC)Mbp>
- Alg10 (ALG10 alpha-1,2-glucosyltransferase): Alg10b<tm1.1(KOMP)Vlcg>/Alg10b<tm1.1(KOMP)Vlcg>
- Memo1 (mediator of cell motility 1): Memo1<tm1b(EUCOMM)Wtsi>/Memo1<tm1b(EUCOMM)Wtsi>
- Hif1a (hypoxia inducible factor 1, alpha subunit): Hif1a<tm1Jhu>/Hif1a<tm1Jhu> PMID:9436976
- Bloc1s2 (biogenesis of lysosomal organelles complex-1, subunit 2): Bloc1s2<tm1.1(KOMP)Mbp>/Bloc1s2<tm1.1(KOMP)Mbp>
- Cul5 (cullin 5): Cul5<tm1.1(KOMP)Vlcg>/Cul5<tm1.1(KOMP)Vlcg>
- Tmem100 (transmembrane protein 100): Tmem100<tm1e.1(KOMP)Wtsi>/Tmem100<tm1e.1(KOMP)Wtsi>
- Dppa1 (developmental pluripotency associated 1): Dppa1<tm1b(KOMP)Wtsi>/Dppa1<+>
- Scrib (scribbled planar cell polarity): Scrib<tm1b(NCOM)Mfgc>/Scrib<tm1b(NCOM)Mfgc>
- Cd36 (CD36 molecule): Cd36<tm1Frm>/Cd36<tm1Frm> PMID:16061696
- Gjc1 (gap junction protein, gamma 1): Gjc1<tm1.1(KOMP)Vlcg>/Gjc1<tm1.1(KOMP)Vlcg>
- Rxra (retinoid X receptor alpha): Rxra<tm1Rev>/Rxra<tm1Rev> PMID:7926783
- Diaph3 (diaphanous related formin 3): Diaph3<tm1b(KOMP)Mbp>/Diaph3<tm1b(KOMP)Mbp>
- Cep41 (centrosomal protein 41): Cep41<Gt(AW0157)Wtsi>/Cep41<Gt(AW0157)Wtsi> PMID:22246503
- Ift172 (intraflagellar transport 172): Ift172<tm2b(EUCOMM)Hmgu>/Ift172<tm2b(EUCOMM)Hmgu>
- Smo (smoothened, frizzled class receptor): Smo<tm1b(KOMP)Wtsi>/Smo<tm1b(KOMP)Wtsi>
- Nr6a1 (nuclear receptor subfamily 6, group A, member 1): Nr6a1<tm1b(EUCOMM)Wtsi>/Nr6a1<tm1b(EUCOMM)Wtsi>
- Myh10 (myosin, heavy polypeptide 10, non-muscle): Myh10<em1(IMPC)J>/Myh10<em1(IMPC)J>
- Sass6 (SAS-6 centriolar assembly protein): Sass6<em1(IMPC)Bay>/Sass6<em1(IMPC)Bay>
- Hsd17b7 (hydroxysteroid (17-beta) dehydrogenase 7): Hsd17b7<tm1Mpo>/Hsd17b7<tm1Mpo> PMID:20185768
- Dlx3 (distal-less homeobox 3): Dlx3<tm1Mso>/Dlx3<tm1Mso> PMID:9874789
- Pigq (phosphatidylinositol glycan anchor biosynthesis, class Q): Pigq<tm2b(EUCOMM)Wtsi>/Pigq<tm2b(EUCOMM)Wtsi>
- Grhl2 (grainyhead like transcription factor 2): Grhl2<em1(IMPC)Mbp>/Grhl2<em1(IMPC)Mbp>

Further genes annotated to more specific terms (191):
Abi1, Actn4, Acvrl1, Adam10, Adamts3, Adm, Akap13, Ankrd17, Aph1a, Arid1a, Axin1, Baiap2, Bmp10, Braf, Casp8, Cbfb, Ccdc160, Ccm2, Cdh2, Cdh5, Cdk13, Cep20, Cflar, Commd9, Cpt2,
Csnk2a1, Cxadr, Cyp11a1, Cyp26a1, Cyp51, Daam1, Des, Disp1, Dll4, Dnttip1, Dsg2, Ece1, Efnb2, Elp1, Eng, Ep300, Epo, Epor, Erg, Etv6, F2, F2r, F3, Fbn1, Fhod3,
Flrt2, Flt4, Fn1, Fosl1, Foxh1, Foxo1, Gab1, Gata1, Gata2, Glmn, Glrx3, Gna13, Gtf2i, Gtf2ird1, Hacd2, Hand1, Hand2, Hand2os1, Hdac7, Heg1, hlb495, hlb520, hlb521, Hopx, Hoxb4,
Ift38, Ift88, Itga4, Itgb1, Itgb8, Jag1, Jarid2, Jup, Kcnh2, Kctd10, Kif3a, Kif3b, Kmt2b, l11Jus19, Lats2, Lemd3, Lmo2, Lpar4, Map2k5, Mapk7, Mb, Mecom, Med1, Mgrn1, Mib1,
Mideas, Mks1, Mus81, Myc, Myo18b, Myocd, Naca, Ncoa6, Ncstn, Nf1, Nfatc1, Nkx2-5, Nodal, Notch1, Notch2, Nrg1, Nsdhl, nt, Osr1, Pabir1, Parva, Paxip1, Pdpn, Pgap2, Piezo1,
Pip5k1c, Pkd1, Pkd2, Pkp2, Pnpla6, Pofut1, Ppp1r35, Ppp3r1, Prmt7, Pten, Ptpn11, Ptprb, Ptprj, Qki, Raf1, Ramp2, Rasa1, Rheb, Rpgrip1l, Rspo3, Rtel1, Rttn, Runx1, Ryr2, S1pr1,
Senp2, Setd2, Setd5, Shc1, Slc8a1, Smad1, Smn1, Sos1, Speg, Spint1, Ssr2, T, Tal1, Tbx18, Tbx4, Tbx5, Tcf21, Tcf7l1, Tdg, Tfap2a, Tfpi, Tfrc, Tgfbr1, Tgfbr2, Tgfbr3,
Tmod1, Tmsb4x, Tnnt2, Tpm1, Tsc1, Ttn, Ube4b, Ubp1, Ubr5, Vcam1, Wasf2, Wnk1, Wt1, Xbp1, Xiap, Zfp36l1

Identifier: MP:0000288
Synonyms: abnormal pericaridal sac morphology
Parent terms: is a abnormal heart morphology
Child terms with annotated genes: enlarged pericardium (38); distended pericardium (54); abnormal epicardium morphology (20); absent pericardium (3); pericardial effusion (112); abnormal pericardium development (7)
